Organism: Homo sapiens
Source: miEAA, miRWalk Diseases mature

microRNAs (2):
hsa-miR-626, hsa-miR-7-5p

microRNA set: Colonic Diseases
